# Neutrophil, Skin, Melanoma

Organism: Homo sapiens
Source: CellMarker 2.0
Tissue: Skin
Condition: Melanoma

Marker genes (2):
- FCGR3A (Fc gamma receptor IIIa): reported as CD16; experiment (PMID 34407944)
- CEACAM8 (CEA cell adhesion molecule 8): experiment (PMID 34407944)

Cell Ontology: CL:0000775
Papers: Immune checkpoint inhibitors increase T cell immunity during SARS-CoV-2 infection. Science advances 2021 (PMID 34407944)
